Organism: Rattus norvegicus
Source: miEAA, GO Annotations indirect mature

microRNAs (3):
- rno-miR-1-3p
- rno-miR-206-3p
- rno-miR-320-3p

microRNA set: steroid binding (GO:0005496)
